Organism: Mus musculus
Source: MSigDB 2026.2.Mm, Mammalian Phenotype Ontology

Members (64):
Pax8, Sqstm1, Ppard, Phospho1, Inpp4b, Vdr, Abcb4, Col10a1, Ankrd11, Prdm5, Siglec15, Ebf2, Bmp3, Pbx4, Clec11a, Ibsp, Idua, Kl, Slc39a13, Cnmd, Irs1, Itgb2, Esr1, Fgfr3, Runx3,
Cisd2, Snx10, Phex, Nos2, Sost, Khdrbs1, Cyp27b1, Umod, Lncpint, Bmncr, Ostf1, Ager, Pappa, Ghrhr, Cxxc5, Gulo, Fshr, Ccn2, Ppib, Arhgap1, Lrp5, Tm4sf19, Runx2, Mpzl3, Tshr,
Wdr4, Cyp19a1, Smurf1, Slc24a3, Notch2, Tyrobp, Twsg1, Il11, Mstn, Chsy1, Ncoa1, Grem2, Nbr1, Postn

Set: MP_ABNORMAL_BONE_MINERAL_DENSITY_OF_FEMUR
anomaly in the quantitative measurment of mineral content of bone in the long bone of the thigh
Exact source: MP:0020009
